# hypertrophic cardiomyopathy

Organism: Saccharomyces cerevisiae S288C
Source: Alliance of Genome Resources disease annotations
Evidence codes: IEA electronic annotation; IMP mutant phenotype; ISS sequence or structural similarity

An intrinsic cardiomyopathy that is characterized by abnormal thickening (hypertrophy) of the heart without any obvious cause.

Associated genes (25):
- AAC1 (ADP/ATP carrier protein AAC1): implicated via orthology, IEA based on SLC25A4 (Hsa)
- AAC3 (ADP/ATP carrier protein AAC3): implicated via orthology, IEA based on SLC25A4 (Hsa)
- ACT1 (actin): implicated via orthology, IEA based on Act57B (Dme)
- AIP1 (Aip1p): implicated, ISS based on WDR1 (Hsa) PMID:24840128
- ATG8 (ubiquitin-like protein ATG8): marker via orthology, IEA based on MAP1LC3A (Hsa)
- CCH1 (calcium channel protein CCH1): implicated via orthology, IEA based on CACNA1C (Hsa)
- CIT1 (citrate (Si)-synthase CIT1): implicated via orthology, IEA based on CS (Hsa)
- CIT2 (citrate (Si)-synthase CIT2): implicated via orthology, IEA based on CS (Hsa)
- CIT3 (citrate (Si)-synthase CIT3): implicated via orthology, IEA based on CS (Hsa)
- COX12 (cytochrome c oxidase subunit VIb): implicated, IMP PMID:30038027; ISS based on COX6B1 (Hsa) PMID:30038027
- COX15 (Cox15p): implicated via orthology, IEA based on COX15 (Hsa)
- HMX1 (Hmx1p): marker via orthology, IEA based on Hmox1 (Rno)
- LRG1 (GTPase-activating protein LRG1): implicated via orthology, IEA based on CSRP3 (Hsa), Csrp3 (Mmu)
- MYO1 (myosin 1): implicated via orthology, IEA based on MYH7 (Hsa); IEA based on MYH7 (Hsa), MYH7B (Hsa), Myh7b (Rno)
- NMA1 (nicotinamide-nucleotide adenylyltransferase NMA1): marker via orthology, IEA based on Nmnat2 (Rno)
- NMA2 (nicotinamide-nucleotide adenylyltransferase NMA2): marker via orthology, IEA based on Nmnat2 (Rno)
- PET9 (ADP/ATP carrier protein PET9): implicated via orthology, IEA based on SLC25A4 (Hsa) | implicated, IMP PMID:29688796; ISS based on SLC25A4 (Hsa) PMID:29688796
- RAS1 (Ras family GTPase RAS1): implicated via orthology, IEA based on Ras85D (Dme)
- RAS2 (Ras family GTPase RAS2): implicated via orthology, IEA based on Ras85D (Dme)
- SCO1 (Cu-binding protein SCO1): implicated, IMP PMID:30038027; ISS based on SCO1 (Hsa) PMID:30038027 | implicated via orthology, IEA based on SCO2 (Hsa)
- SDH4 (succinate dehydrogenase membrane anchor subunit SDH4): implicated, IMP PMID:26008905; ISS based on SDHD (Hsa) PMID:26008905
- TRM5 (tRNA (guanine) methyltransferase): implicated, IMP PMID:26189817; ISS based on TRMT5 (Hsa) PMID:26189817
- VPS30 (beclin 1): marker via orthology, IEA based on BECN1 (Hsa)
- YFR006W (putative Xaa-Pro dipeptidase): implicated via orthology, IEA based on Pepd (Mmu)
- YNR064C (epoxide hydrolase): marker via orthology, IEA based on Ephx2 (Rno)

Further genes annotated to more specific terms (8):
COA6, MLC2, TPM1, CMD1, TRZ1, SNF4, MLC1, PET191

Identifier: DOID:11984
Synonyms: hypertrophic cardiomyopathies; hypertrophic obstructive cardiomyopathies; hypertrophic obstructive cardiomyopathy
Parent terms: is a intrinsic cardiomyopathy; is a subvalvular aortic stenosis
Child terms with annotated genes: COX deficiency, infantile mitochondrial myopathy (4); familial hypertrophic cardiomyopathy (8); infantile hypertrophic cardiomyopathy (1)
